PD086227
Homo sapiens, Probes & Drugs

Targets (17):
- BTK (Bruton tyrosine kinase): biochemical pActivity 4.6
- EGFR (epidermal growth factor receptor): biochemical pActivity 4.6
- FGFR1 (fibroblast growth factor receptor 1): biochemical pActivity 5.27
- FGFR2 (fibroblast growth factor receptor 2): biochemical pActivity 5.27
- FGFR3 (fibroblast growth factor receptor 3): biochemical pActivity 5.27
- FGFR4 (fibroblast growth factor receptor 4): biochemical pActivity 5.27
- IGF1R (insulin like growth factor 1 receptor): biochemical pActivity 4.6
- JAK2 (Janus kinase 2): biochemical pActivity 5.76
- KDR (kinase insert domain receptor): biochemical pActivity 6.0; cellular pActivity 5.37
- KIT (KIT proto-oncogene, receptor tyrosine kinase): biochemical pActivity 4.75
- LCK (LCK proto-oncogene, Src family tyrosine kinase): biochemical pActivity 6.84
- MAPK10 (mitogen-activated protein kinase 10): biochemical pActivity 4.4
- MAPK14 (mitogen-activated protein kinase 14): biochemical pActivity 7.33; cellular pActivity 6.71
- MET (MET proto-oncogene, receptor tyrosine kinase): biochemical pActivity 4.6
- SRC (SRC proto-oncogene, non-receptor tyrosine kinase): biochemical pActivity 5.66
- TEK (TEK receptor tyrosine kinase): biochemical pActivity 7.8; cellular pActivity 7.48
- ZAP70 (zeta chain of T cell receptor associated protein kinase 70): biochemical pActivity 4.6
